GOMF_MEDIUM_CHAIN_FATTY_ALDEHYDE_DEHYDROGENASE_NADPLUS_ACTIVITY
Mus musculus, MSigDB 2026.2.Mm, GO molecular function

medium-chain fatty aldehyde dehydrogenase (NAD+) activity

Exact source: GO:0052814

Members (10):
Aldh7a1 Aldh3a1 Aldh3b1 Aldh3a2 Aldh1b1 Aldh1a1 Aldh9a1 Aldh3b2 Aldh3b3 Aldh2
